# Clec1a

Organism: Mus musculus
Source: miEAA, miRTarBase mature

microRNAs (6):
mmu-miR-292b-5p, mmu-miR-294-5p, mmu-miR-466f-3p, mmu-miR-669c-3p, mmu-miR-467f, mmu-miR-466q
